# Naxos disease

Organism: Homo sapiens
Source: Enrichr library Rare Diseases AutoRIF ARCHS4 Predictions
Set type: genes associated with a disease
Resource: https://amp.pharm.mssm.edu/geneshot/

Genes (200):
FHIP1A, SPINT1, HRC, PPP1R3A, IRF6, PTPRF, AC013461.1, VPS13D, LYPD3, HSPB8, HDLBP, S100A14, CMYA5, DSC2, DCAF6, CNOT12, LSR, ABCA12, DSC3, LAMB3, MYOM1, SLC41A1, RAD23B, SYNPO2L, SFN,
CDH3, LAMA5, PKP1, DAG1, PDLIM5, KIF13A, PCDH1, PACSIN3, SMPX, ZDHHC5, CAPN1, CTNNA3, ARHGAP35, FBXO40, FLII, ALS2CL, MYO18B, KIAA1671, NEBL, EPS8L2, TJP2, POPDC2, TACC2, PLXNB2, CWH43,
TMEM63B, TP63, FYCO1, TTN, CKMT2, TRDN, SACK1H, CLIC5, NECTIN1, KRT6B, KRT5, SERPINB5, MYO1D, NFE2L1, TNNC1, F11R, MB, KRT16, TACSTD2, JUP, GRHL2, HR, ELMO3, SVIL, PNLIPRP3,
CERS3, ESRP1, B4GALNT3, JAG2, KRT14, YAP1, DSP, CEP170B, ARHGEF16, JPH2, SLK, SACK1G, RBM24, SMYD1, ST14, ADGRF4, THSD4, TNS4, CTNND1, DSG2, PRSS8, HSPB7, MYOM3, SCN5A, NRAP,
IFFO2, SACK1B, CLDN1, ITGB6, ITPR3, LAD1, AHNAK2, SERINC2, CBLC, SNX33, PTPRK, HUWE1, ACTN4, ADCY6, CASQ2, GCN1, MYH7, EVPL, OGDH, KLF5, EIF4G1, FAM120A, PPP1R13L, ADAM15, SDC1,
ADPRHL1, MYO5B, SLC20A2, ACTN2, GPR87, MYOM2, CLCA2, TRIM29, LRP5, ESRRA, ESRP2, NOP9, GJB5, ARHGEF5, GPD1L, PPP1R12B, CDH1, ALPK3, STRN, CLDN4, CLUH, CTNNA1, NHSL3, TCAP, SRL,
ABLIM1, ATP2A2, GTF3C1, ANXA8, LDB3, KIF1C, XIRP1, CAST, YBX3, PKP3, GJB2, TINAGL1, MYO18A, COL17A1, GJB3, BLTP2, CDC42BPG, TECRL, PPL, MYL3, LMOD2, BCAM, NPY6RP, RAB25, KRT17,
MST1R, PERP, PATJ, MAP4, MYBPC3, MFN2, SH3RF2, CSRP3, UNC45B, CDC42BPB, MYH14, MYPN, MYOZ2, ANXA8L1, FERMT1, GANAB, PLN, DSG3, STYXL2, BCL9L, ARHGEF34P, KRT6A, FLNB, PERM1, OBSCN
